Organism: Rattus norvegicus
Source: Gene Ontology annotations
Aspect: molecular function
Evidence codes: IEA electronic annotation; ISO sequence orthology

Genes annotated directly (2):
- Slc22a2 (solute carrier family 22 member 2): enables, ISO
- Slc22a1 (solute carrier family 22 member 1): enables, IEA; ISO

Further genes annotated to more specific terms (6):
Slc29a3, Slc29a1, Slc28a1, Slc28a2, Slc28a3, Slc29a2

GO term: pyrimidine nucleoside transmembrane transporter activity
Enables the transfer of a pyrimidine nucleoside, a pyrimidine base covalently bonded to a ribose or deoxyribose sugar from one side of a membrane to the other.
Identifier: GO:0015214
Parent terms: is a nucleoside transmembrane transporter activity
Child terms with annotated genes: cytidine transmembrane transporter activity (3); uridine transmembrane transporter activity (6)
